Disease: primary hyperaldosteronism
Species: Homo sapiens
Database: Alliance of Genome Resources disease annotations
Description: An adrenal gland hyperfunction disease that results in the overproduction of aldosterone by the adrenal glands.
Identifier: DOID:446
Synonyms: aldosteronism; hyperaldosteronism; primary aldosteronism
Parent terms: is a adrenal gland hyperfunction
Child terms with annotated genes: familial hyperaldosteronism (3); ACTH-independent macronodular adrenal hyperplasia (3); glucocorticoid-remediable aldosteronism (1); Bartter disease (6)
Evidence codes: IAGP association of genotype and phenotype; IEA electronic annotation; IEP expression pattern

Associated genes (8):
- CYP11B1 (cytochrome P450 family 11 subfamily B member 1): implicated, IAGP PMID:1731223
- DRD2 (dopamine receptor D2): implicated via orthology, IEA based on Drd2 (Mmu)
- SERPINA1 (serpin family A member 1): marker via orthology, IEA based on Serpina1 (Rno)
- CYBB (cytochrome b-245 beta chain): marker via orthology, IEA based on Cybb (Rno)
- REN (renin): marker, IEP PMID:15080782
- NR3C1 (nuclear receptor subfamily 3 group C member 1): implicated via orthology, IEA based on Nr3c1 (Mmu)
- CYP11B2 (cytochrome P450 family 11 subfamily B member 2): implicated, IAGP PMID:1731223
- CRH (corticotropin releasing hormone): implicated via orthology, IEA based on Crh (Rno)

Further genes annotated to more specific terms (12):
ARMC5, BSND, CACNA1H, CLCN2, CLCNKA, CLCNKB, GNAS, KCNJ1, KCNJ5, KDM1A, MAGED2, SLC12A1
